Relations of Homo sapiens DAG1 in curated interaction databases, through Pathway Commons

DAG1 interacts with ABCC4 (IntAct) [PMID 30914516]; ACTN1 (BioGRID) [PMID 18341635]; AGR2 (BioGRID) [PMID 12592373, 20888340]; AGR3 (BioGRID/HPRD) [PMID 12592373]; AGRN (IntAct/BioGRID) [PMID 8205617, 30914516]; AQP4 (HPRD) [PMID 11717465]; ATP6V1D (BioGRID) [PMID 35271311]; AZGP1 (IntAct) [PMID 30914516]; BGN (HPRD) [PMID 10684260]; BRCA1 (BioGRID) [PMID 34591612]; BRICD5 (BioGRID) [PMID 33961781]; BTNL2 (BioGRID) [PMID 33961781]; BTNL3 (BioGRID) [PMID 33961781]; C1orf54 (BioGRID) [PMID 33961781]; CA9 (BioGRID) [PMID 28692057]; CAT (IntAct) [PMID 30914516]; CAV1 (BioGRID) [PMID 11724572, 34079125]; CAV3 (BioGRID/HPRD) [PMID 10988290]; CBLN4 (BioGRID) [PMID 33961781]; CCL3 (BioGRID) [PMID 33961781]; CD70 (BioGRID) [PMID 33961781]; CD81 (IntAct) [PMID 32900848]; CD9 (IntAct) [PMID 26686862]; CDC42 (BioGRID) [PMID 31871319]; CDH1 (BioGRID) [PMID 25468996].
DAG1 interacts with CDH16 (BioGRID) [PMID 33961781]; CDH5 (IntAct/BioGRID) [PMID 28514442, 33961781]; CEACAM21 (IntAct/BioGRID) [PMID 26186194, 28514442, 33961781]; CEACAM8 (BioGRID) [PMID 33961781]; CFTR (IntAct) [PMID 36012204]; CGREF1 (BioGRID) [PMID 33961781]; CHRNB1 (BioGRID) [PMID 33961781]; CHRNE (BioGRID) [PMID 33961781]; CLEC12B (BioGRID) [PMID 33961781]; CLIC4 (BioGRID) [PMID 26344197]; COLGALT1 (BioGRID) [PMID 35831314]; CORO7 (BioGRID) [PMID 22939629]; CSK (BioGRID) [PMID 11724572]; CST8 (BioGRID) [PMID 33961781]; CSTF3 (BioGRID) [PMID 35831314]; DMD (BIND/IntAct/BioGRID/HPRD) [PMID 7592992, 10355629, 10932245, 11430802, 11717465, 19109891]; DNAJB1 (BioGRID) [PMID 26344197]; DRP2 (BioGRID/HPRD) [PMID 11430802]; DTNB (IntAct) [PMID 30914516]; DTX2 (BioGRID) [PMID 35198878]; EGFLAM (BioGRID) [PMID 33961781]; ELAVL1 (BioGRID) [PMID 19322201]; FBXO2 (BioGRID) [PMID 33961781]; FKBP9 (IntAct/BioGRID) [PMID 28514442, 33961781]; FYN (IntAct/BioGRID) [PMID 11724572, 17474147].
DAG1 interacts with GGH (BioGRID) [PMID 33961781]; GINM1 (IntAct/BioGRID) [PMID 26186194, 28514442, 33961781]; GOT1 (IntAct) [PMID 30914516]; GOT2 (IntAct) [PMID 30914516]; GPC1 (IntAct/BioGRID) [PMID 27576135, 30914516]; GRB2 (IntAct/BioGRID/HPRD) [PMID 7744812, 10903901, 17474147]; H4C1 (IntAct) [PMID 30914516]; H4C11 (IntAct) [PMID 30914516]; H4C12 (IntAct) [PMID 30914516]; H4C13 (IntAct) [PMID 30914516]; H4C14 (IntAct) [PMID 30914516]; H4C15 (IntAct) [PMID 30914516]; H4C16 (IntAct) [PMID 30914516]; H4C2 (IntAct) [PMID 30914516]; H4C3 (IntAct) [PMID 30914516]; H4C4 (IntAct) [PMID 30914516]; H4C5 (IntAct) [PMID 30914516]; H4C6 (IntAct) [PMID 30914516]; H4C8 (IntAct) [PMID 30914516]; H4C9 (IntAct) [PMID 30914516]; HARS1 (IntAct) [PMID 30914516]; HFE (BioGRID) [PMID 33961781]; HLA-DPA1 (IntAct/BioGRID) [PMID 26186194, 28514442, 33961781]; HMGB1 (IntAct/BioGRID) [PMID 32867128]; HNF4A (BIND) [PMID 14988562].
DAG1 interacts with HRAS (IntAct/BioGRID) [PMID 30194290, 30639242]; HSPA1A (BioGRID) [PMID 32687490]; HSPA1B (BioGRID) [PMID 32687490]; HSPA5 (IntAct) [PMID 30914516]; HSPA7 (BioGRID) [PMID 32687490]; HTR3C (IntAct/BioGRID) [PMID 26186194, 28514442, 33961781]; IL13RA2 (IntAct/BioGRID) [PMID 28514442, 33961781]; IL17RA (BioGRID) [PMID 33961781]; ITGB1 (BioGRID) [PMID 18341635]; KCNJ2 (IntAct) [PMID 32541000]; KCNK3 (IntAct) [PMID 36012204]; KIDINS220 (IntAct) [PMID 30914516]; KRAS (IntAct/BioGRID) [PMID 30194290, 30639242, 34079125]; LAMA1 (HPRD) [PMID 11798066]; LAMA2 (BIND/BioGRID/HPRD) [PMID 7925941, 15210115]; LAMA5 (IntAct/BioGRID/HPRD) [PMID 10207021, 30914516]; LAMB1 (IntAct) [PMID 30914516]; LAMP1 (IntAct/BioGRID) [PMID 29568061, 34079125]; LARGE1 (BIND) [PMID 15210115]; LCP1 (IntAct) [PMID 30914516]; LGALS1 (BioGRID) [PMID 33961781]; LGALS7 (IntAct) [PMID 30914516]; LGALS7B (IntAct) [PMID 30914516]; LGALS8 (IntAct/BioGRID) [PMID 26186194, 28514442, 33961781]; LGALS9 (IntAct/BioGRID) [PMID 26186194, 28514442, 33961781].
DAG1 interacts with LGALS9C (IntAct/BioGRID) [PMID 26186194, 28514442]; LMBR1L (BioGRID) [PMID 31073040]; MAGI1 (HPRD) [PMID 9169421]; MAP2 (BioGRID) [PMID 18341635]; MAPT (IntAct) [PMID 35063084]; MDH1 (IntAct) [PMID 30914516]; MICALL1 (BioGRID) [PMID 35831314]; NCK1 (IntAct/BioGRID) [PMID 11724572, 17474147]; NCSTN (IntAct/DIP) [PMID 18942891]; NPTX1 (BioGRID) [PMID 33961781]; NRAS (IntAct/BioGRID) [PMID 30194290, 30639242]; PCDHA8 (BioGRID) [PMID 33961781]; PCDHAC2 (IntAct/BioGRID) [PMID 28514442, 33961781]; PCDHB11 (IntAct/BioGRID) [PMID 28514442, 33961781]; PCDHGA4 (BioGRID) [PMID 33961781]; PCDHGA5 (IntAct/BioGRID) [PMID 28514442, 33961781]; PCDHGA9 (BioGRID) [PMID 33961781]; PCDHGB4 (IntAct/BioGRID) [PMID 28514442, 33961781]; PDIA4 (IntAct) [PMID 30914516]; PIK3R1 (IntAct) [PMID 17474147]; POF1B (IntAct) [PMID 30914516]; PPP1CB (BioGRID) [PMID 26344197]; PRDX3 (BioGRID) [PMID 35831314]; PRNP (BioGRID) [PMID 11032878]; PRX (BioGRID) [PMID 11430802].
DAG1 interacts with PSEN1 (IntAct/DIP) [PMID 18942891]; PSMA2 (IntAct) [PMID 30914516]; PSMB2 (IntAct) [PMID 30914516]; PSMB4 (IntAct) [PMID 30914516]; PTK2 (BioGRID) [PMID 18341635]; RAB35 (BioGRID) [PMID 34079125]; RAC1 (BioGRID) [PMID 31871319]; RAC2 (BioGRID) [PMID 31871319]; RAC3 (BioGRID) [PMID 31871319]; RAPSN (BioGRID/HPRD) [PMID 7619516, 11342559]; RBBP4 (IntAct) [PMID 30914516]; RHOA (BioGRID) [PMID 31871319]; RHOB (BioGRID) [PMID 31871319, 34079125]; RHOC (BioGRID) [PMID 31871319]; RHOD (BioGRID) [PMID 31871319]; RHOF (BioGRID) [PMID 31871319]; RHOG (BioGRID) [PMID 31871319]; RHOH (BioGRID) [PMID 31871319]; RHOJ (BioGRID) [PMID 31871319]; RHOQ (BioGRID) [PMID 31871319]; RNF4 (BioGRID) [PMID 29180619]; RPIA (IntAct) [PMID 30914516]; RYK (BioGRID) [PMID 33961781]; SCPEP1 (BioGRID) [PMID 35831314]; SFTPC (BioGRID) [PMID 33961781].
DAG1 interacts with SGCA (BioGRID) [PMID 33961781]; SGCB (IntAct) [PMID 30914516]; SGCD (IntAct) [PMID 30914516]; SGCE (IntAct) [PMID 30914516]; SH3KBP1 (BioGRID) [PMID 19531213]; SHC1 (BioGRID/HPRD) [PMID 11724572]; SLC3A2 (IntAct) [PMID 30914516]; SNTA1 (HPRD) [PMID 11717465]; SNTB2 (IntAct) [PMID 30914516]; SRC (IntAct/BioGRID/HPRD) [PMID 11724572, 12795607, 17474147]; TCTN2 (IntAct/BioGRID) [PMID 28514442, 33961781]; TGOLN2 (BioGRID) [PMID 35696571]; TLN1 (BioGRID) [PMID 18341635]; TMEM106A (BioGRID) [PMID 33961781]; TMPRSS13 (BioGRID) [PMID 33961781]; TNF (IntAct/BioGRID) [PMID 26186194, 28514442, 33961781]; TNFSF8 (IntAct/BioGRID) [PMID 28514442, 33961781]; TNIP2 (BioGRID) [PMID 27609421]; TPI1 (IntAct) [PMID 30914516]; TRIM25 (BioGRID) [PMID 29117863]; TRIM67 (BioGRID) [PMID 36215168]; TSPAN15 (IntAct) [PMID 26686862]; TUBA1A (BioGRID) [PMID 18341635]; UBR7 (IntAct) [PMID 30914516]; UTRN (IntAct/BioGRID/HPRD) [PMID 10767429, 10769203, 11430802, 30914516, 35271311].
DAG1 interacts with VCL (BioGRID) [PMID 18341635]; VIRMA (BioGRID) [PMID 29507755]; VPS45 (BioGRID) [PMID 26344197]; WWC1 (IntAct/BioGRID) [PMID 28514442, 28720576, 33961781]; WWP1 (BioGRID/HPRD) [PMID 9169421, 29635000]; WWP2 (HPRD) [PMID 9169421].
DAG1 is in a complex with CAV1 (CORUM) [PMID 17127434]; CAV3 (CORUM) [PMID 10988290]; DMD (IntAct) [PMID 14681455, 19899002, 29068540]; DTNA (IntAct) [PMID 14681455, 19899002, 29068540]; DTNB (IntAct) [PMID 14681455, 19899002, 29068540]; NOS3 (CORUM) [PMID 17127434]; SGCA (IntAct) [PMID 14681455, 19899002, 29068540]; SGCB (IntAct) [PMID 14681455, 19899002, 29068540]; SGCD (IntAct) [PMID 14681455, 19899002, 29068540]; SGCE (IntAct/CORUM) [PMID 14681455, 17127434, 19899002, 29068540]; SGCG (IntAct) [PMID 14681455, 19899002, 29068540]; SGCZ (IntAct) [PMID 14681455, 19899002, 29068540]; SNTA1 (IntAct) [PMID 14681455, 19899002, 29068540]; SNTB1 (IntAct) [PMID 14681455, 19899002, 29068540]; SNTG1 (IntAct) [PMID 14681455, 19899002, 29068540]; SSPN (IntAct) [PMID 14681455, 19899002, 29068540]; UTRN (IntAct/CORUM) [PMID 14681455, 17127434, 19899002, 29068540].